Organism: Gallus gallus
Source: Gene Ontology annotations
Aspect: molecular function
Evidence codes: IBA biological aspect of ancestor; IEA electronic annotation

Genes annotated directly (1):
- NANP (N-acetylneuraminic acid phosphatase): enables, IBA; IEA

GO term: N-acylneuraminate-9-phosphatase activity
Catalysis of the reaction: N-acylneuraminate 9-phosphate + H2O = N-acylneuraminate + phosphate.
Identifier: GO:0050124
Parent terms: is a phosphatase activity
